Organism: Homo sapiens
Source: DISEASES (Jensen lab), knowledge channel; confidence from 1 to 5

Genes annotated directly (1):
- TCF4 (transcription factor 4): confidence 5, MedlinePlus

Term: Pitt-Hopkins syndrome
A syndrome characterized by intellectual disability and developmental delay, breathing problems, recurrent seizures, and distinctive facial features and that has material basis in heterozygous de novo mutations in the TCF4 gene in chromosome 18q21.
Identifier: DOID:0060488
Synonyms: PTHS; severe epileptic encephalopathy, with autonomic dysfunction; syndromal mental retardation, with intermittent hyperventilation
Parent terms: is a autosomal dominant disease; is a intellectual disability; is a epilepsy; is a syndrome; is a Hyperventilation
